microRNA set: cyclin E1-CDK2 complex (GO:0097134)
Species: Homo sapiens
Database: miEAA, GO Annotations indirect mature

microRNAs (62):
- hsa-miR-103a-3p
- hsa-miR-107
- hsa-miR-1257
- hsa-miR-125b-5p
- hsa-miR-126-3p
- hsa-miR-144-5p
- hsa-miR-151a-3p
- hsa-miR-15a-5p
- hsa-miR-15b-5p
- hsa-miR-16-1-3p
- hsa-miR-16-5p
- hsa-miR-185-5p
- hsa-miR-192-5p
- hsa-miR-195-5p
- hsa-miR-196a-5p
- hsa-miR-200a-3p
- hsa-miR-200b-3p
- hsa-miR-200c-3p
- hsa-miR-2115-3p
- hsa-miR-215-5p
- hsa-miR-219a-2-3p
- hsa-miR-219b-3p
- hsa-miR-25-3p
- hsa-miR-25-5p
- hsa-miR-26a-1-3p
- hsa-miR-26a-5p
- hsa-miR-26b-5p
- hsa-miR-30a-5p
- hsa-miR-30b-5p
- hsa-miR-30c-2-3p
- hsa-miR-32-5p
- hsa-miR-342-5p
- hsa-miR-34a-5p
- hsa-miR-34b-5p
- hsa-miR-34c-5p
- hsa-miR-3611
- hsa-miR-383-3p
- hsa-miR-424-5p
- hsa-miR-4477a
- hsa-miR-449a
- hsa-miR-449b-5p
- hsa-miR-4524a-5p
- hsa-miR-4524b-5p
- hsa-miR-4694-3p
- hsa-miR-497-5p
- hsa-miR-503-5p
- hsa-miR-5191
- hsa-miR-5197-5p
- hsa-miR-520d-5p
- hsa-miR-524-5p
- hsa-miR-548au-3p
- hsa-miR-556-3p
- hsa-miR-577
- hsa-miR-6069
- hsa-miR-646
- hsa-miR-6499-3p
- hsa-miR-6504-3p
- hsa-miR-664b-5p
- hsa-miR-6838-5p
- hsa-miR-7-5p
- hsa-miR-892b
- hsa-miR-92a-3p
